Organism: Homo sapiens
Source: Probes & Drugs

Targets (9):
- ABCB11 (ATP binding cassette subfamily B member 11): biochemical pActivity 4.21
- ADRA1A (adrenoceptor alpha 1A): biochemical pActivity 4.85
- ADRA1B (adrenoceptor alpha 1B): biochemical pActivity 4.85
- ADRA1D (adrenoceptor alpha 1D): biochemical pActivity 4.85
- ADRA2A (adrenoceptor alpha 2A): biochemical pActivity 6.85
- ADRA2B (adrenoceptor alpha 2B): biochemical pActivity 6.85
- ADRA2C (adrenoceptor alpha 2C): biochemical pActivity 6.85
- KMT2A (lysine methyltransferase 2A): biochemical pActivity 4.85
- MEN1 (menin 1): biochemical pActivity 4.85

Compound: IMILOXAN
